Organism: Homo sapiens
Source: Harmonizome dataset GAD Gene-Disease Associations
Set type: disease
Association: gene-disease associations curated from genetic association studies
Measurement: genetic association by data aggregation from genome-wide association and other genetic association studies

Genes (10):
CASP8 CCND1 CCNH CDKN1A CDKN2A CHEK1 CHEK2 MDM2 PTEN TP53

Set: brain neoplasms; glioma; meningioma; neuroma, acoustic; neuromas, acoustic
disease cluster belonging to disease group cancer (Genetic Association Database)
